# abnormally decreased number of hindlimb digit

Organism: Xenopus tropicalis
Source: Xenbase phenotype annotations

The presence of a reduced number of hindlimb digit.

Genes whose perturbation gives this phenotype (1):
- tbx4 (T-box 4): CRISPR PMID:31761294

Identifier: XPO:0103589
Synonyms: Reduced number of hindlimb digit
